GO term: regulation of amyloid-beta clearance
Species: Gallus gallus
Database: Gene Ontology annotations
Description: Any process that modulates the frequency, rate or extent of amyloid-beta clearance.
Identifier: GO:1900221
Synonyms: regulation of beta-amyloid clearance
Parent terms: is a regulation of multicellular organismal process
Regulates: regulates amyloid-beta clearance
Child terms with annotated genes: negative regulation of amyloid-beta clearance (2); positive regulation of amyloid-beta clearance (1)
Aspect: biological process
Evidence codes: IEA electronic annotation

Genes annotated directly (1):
- CLU (clusterin): involved in, IEA

Further genes annotated to more specific terms (3):
LRPAP1, SREBF2, TREM2
